Gene list: MRPL48
Species: Homo sapiens
Database: Enrichr library BioPlex 2017
Set type: proteins that physically interact with the named protein or belong to its complex
Resource: http://bioplex.hms.harvard.edu/

Genes (14):
MRPL4 MRPL46 MRPL42 MRPL41 MRPL35 NIFK MRPL12 MRPL50 MRPL10 MRPL47 RPL18 MRPL39 MRPS30 RPL13
